Organism: Xenopus laevis
Source: Gene Ontology annotations
Aspect: molecular function
Evidence codes: IEA electronic annotation

Genes annotated directly (1):
- phospho2.L: enables, IEA

GO term: pyridoxal phosphatase activity
Catalysis of the reaction: pyridoxal 5'-phosphate + H2O = pyridoxal + phosphate.
Identifier: GO:0033883
Parent terms: is a phosphatase activity
